Organism: Caenorhabditis elegans
Source: WormEnrichr library Coexpression Predicted GO Biological Process 2018
Set type: genes predicted for the term from their co-expression with genes already linked to it

Genes (83):
drp-1, nrde-1, mcm-10, nfi-1, aph-1, mtr-4, teg-4, aspm-1, shq-1, pole-1, ints-2, cfp-1, swsn-2.2, rpa-1, C17G10.1, spt-16, ani-1, pig-1, drh-3, pash-1, mcm-7, tim-1, cep-1, exo-1, fan-1,
bmk-1, mcm-4, nol-9, him-1, gon-4, scc-1, plk-1, tbg-1, pold-1, gfl-1, polq-1, isw-1, rnr-1, him-17, npp-5, mett-10, cku-70, apc-1, htp-3, nop-1, dscc-1, npp-10, mus-101, rod-1, hsr-9,
zen-4, cdk-1, ddb-1, T16G12.6, rad-50, dcr-1, smc-4, hira-1, coh-4, met-2, smgl-2, aap-1, eri-1, rcor-1, mre-11, cpsf-3, F52C6.3, icp-1, spd-2, npp-15, lin-35, npp-6, msh-5, wdr-5.1, lex-1,
rad-51, mut-7, coh-3, msh-6, msh-2, parg-1, efl-1, gro-1

Set: protein methylation (GO:0006479)
